Phenotype: abnormal fat cell mitochondrial morphology
Species: Mus musculus
Database: Mouse Genome Informatics, Mammalian Phenotype annotations of single-gene genotypes
Description: any structural anomaly of the semiautonomous, self replicating organelles in fat cells
Identifier: MP:0014398
Synonyms: abnormal adipocyte mitochondria morphology; abnormal lipocyte mitochondrion morphology
Parent terms: is a abnormal mitochondrial morphology; is a abnormal fat cell morphology
Child terms with annotated genes: decreased fat cell mitochondrial DNA content (3)

Genes whose perturbation gives this phenotype (1):
- Oma1 (OMA1 zinc metallopeptidase): Oma1<tm1Otin>/Oma1<tm1Otin> PMID:22433842

Further genes annotated to more specific terms (3):
Ctf1, Esrra, Prkg1
